mitochondrial electron transport, cytochrome c to oxygen
Danio rerio, ZFIN single-gene phenotypes, by affected structure or process

The transfer of electrons from cytochrome c to oxygen that occurs during oxidative phosphorylation, mediated by the multisubunit enzyme known as complex IV.

Identifier: GO:0006123
Parent terms: is a aerobic electron transport chain; part of mitochondrial ATP synthesis coupled electron transport
Aspect: biological process

Genes whose perturbation gives this phenotype (1):
- gtpbp3 (GTP binding protein 3, mitochondrial): (decreased occurrence) gtpbp3<zf2239/zf2239> (AB) ZDB-PUB-190328-4
